sarcoglycan complex
Homo sapiens, Harmonizome dataset GO Cellular Component Annotations 2023

A protein complex formed of four sarcoglycans plus sarcospan; there are six known sarcoglycans: alpha-, beta-, gamma-, delta-, epsilon- and zeta-sarcoglycan; all are N-glycosylated single-pass transmembrane proteins. The sarcoglycan-sarcospan complex is a subcomplex of the dystrophin glycoprotein complex, and is fixed to the dystrophin axis by a lateral association with the dystroglycan complex. (Gene Ontology, GO_0016012)

Link: http://amigo.geneontology.org/amigo/term/GO:0016012
Set type: cellular component
Association: gene-cellular component associations from curated gene annotations
Measurement: association by literature curation

Genes (6):
- SGCD (sarcoglycan delta)
- SGCG (sarcoglycan gamma)
- SGCZ (sarcoglycan zeta)
- SGCE (sarcoglycan epsilon)
- SGCA (sarcoglycan alpha)
- SGCB (sarcoglycan beta)
